colitis
Homo sapiens, Alliance of Genome Resources disease annotations

An inflammatory bowel disease that involves inflammation located in colon.

Identifier: DOID:0060180
Synonyms: colitides
Parent terms: is a inflammatory bowel disease; is a colonic disease
Child terms with annotated genes: ischemic colitis (2); chemical colitis (1); ulcerative colitis (75)
Evidence codes: IAGP association of genotype and phenotype; IDA direct assay; IEA electronic annotation; IEP expression pattern; IMP mutant phenotype

Associated genes (100):
- LCT (lactase): marker via orthology, IEA based on Lct (Rno)
- ATP5F1D (ATP synthase F1 subunit delta): marker via orthology, IEA based on Atp5f1d (Rno)
- IKBKB (inhibitor of nuclear factor kappa B kinase subunit beta): marker via orthology, IEA based on Ikbkb (Rno)
- IFNG (interferon gamma): marker via orthology, IEA based on Ifng (Rno)
- AKT1 (AKT serine/threonine kinase 1): marker via orthology, IEA based on Akt1 (Rno)
- NFKBIA (NFKB inhibitor alpha): implicated via orthology, IEA based on Nfkbia (Rno)
- NOS2 (nitric oxide synthase 2): marker via orthology, IEA based on Nos2 (Rno)
- CCKBR (cholecystokinin B receptor): implicated via orthology, IEA based on Cckbr (Rno)
- SELL (selectin L): implicated via orthology, IEA based on Sell (Rno)
- ADRB3 (adrenoceptor beta 3): marker via orthology, IEA based on Adrb3 (Rno)
- FGF10 (fibroblast growth factor 10): implicated, IDA PMID:10381813; IDA PMID:19736360; IMP PMID:23676805 | implicated via orthology, IEA based on Fgf10 (Rno)
- KDR (kinase insert domain receptor): marker via orthology, IEA based on Kdr (Rno)
- HMOX1 (heme oxygenase 1): marker via orthology, IEA based on Hmox1 (Rno)
- HAMP (hepcidin antimicrobial peptide): marker via orthology, IEA based on Hamp (Rno)
- SELP (selectin P): marker via orthology, IEA based on Selp (Rno)
- CSF3 (colony stimulating factor 3): implicated, IDA PMID:16689657
- CCL2 (C-C motif chemokine ligand 2): marker via orthology, IEA based on Ccl2 (Rno)
- FAS (Fas cell surface death receptor): implicated via orthology, IEA based on Fas (Rno)
- NOD2 (nucleotide binding oligomerization domain containing 2): marker via orthology, IEA based on Nod2 (Rno)
- PTGS2 (prostaglandin-endoperoxide synthase 2): marker via orthology, IEA based on Ptgs2 (Rno)
- TACR1 (tachykinin receptor 1): marker via orthology, IEA based on Tacr1 (Rno)
- PPARGC1A (PPARG coactivator 1 alpha): implicated via orthology, IEA based on Ppargc1a (Rno)
- CXCR2 (C-X-C motif chemokine receptor 2): implicated via orthology, IEA based on Cxcr2 (Rno)
- HMGB1 (high mobility group box 1): marker via orthology, IEA based on Hmgb1 (Rno)
- CCR1 (C-C motif chemokine receptor 1): implicated via orthology, IEA based on Ccr1 (Rno)
- ICOS (inducible T cell costimulator): marker via orthology, IEA based on Icos (Rno)
- HLA-B (major histocompatibility complex, class I, B): implicated, IAGP PMID:2257626
- ESR2 (estrogen receptor 2): marker via orthology, IEA based on Esr2 (Rno)
- CHUK (component of inhibitor of nuclear factor kappa B kinase complex): marker via orthology, IEA based on Chuk (Rno)
- IL17A (interleukin 17A): marker via orthology, IEA based on Il17a (Rno)
- ANXA1 (annexin A1): marker via orthology, IEA based on Anxa1 (Rno)
- IL2 (interleukin 2): marker via orthology, IEA based on Il2 (Rno)
- NTRK1 (neurotrophic receptor tyrosine kinase 1): marker via orthology, IEA based on Ntrk1 (Rno)
- BCL2 (BCL2 apoptosis regulator): marker via orthology, IEA based on Bcl2 (Rno)
- MPO (myeloperoxidase): marker via orthology, IEA based on Mpo (Rno)
- CD40 (CD40 molecule): implicated via orthology, IEA based on Cd40 (Rno)
- HSF1 (heat shock transcription factor 1): marker via orthology, IEA based on Hsf1 (Rno)
- CAT (catalase): implicated via orthology, IEA based on Cat (Rno)
- AQP7 (aquaporin 7): marker, IEP PMID:15338270
- CRHR2 (corticotropin releasing hormone receptor 2): implicated via orthology, IEA based on Crhr2 (Rno)
- VCAM1 (vascular cell adhesion molecule 1): marker via orthology, IEA based on Vcam1 (Rno)
- APOA4 (apolipoprotein A4): implicated, IDA PMID:15254593
- IL1B (interleukin 1 beta): implicated via orthology, IEA based on Il1b (Rno)
- NPY (neuropeptide Y): implicated via orthology, IEA based on Npy (Rno)
- ATP5F1A (ATP synthase F1 subunit alpha): marker via orthology, IEA based on Atp5f1a (Rno)
- ARG1 (arginase 1): marker, IEP PMID:28423665
- TLR4 (toll like receptor 4): marker via orthology, IEA based on Tlr4 (Rno)
- TACR2 (tachykinin receptor 2): implicated via orthology, IEA based on Tacr2 (Rno)
- IL1RN (interleukin 1 receptor antagonist): implicated, IDA PMID:8978354 | marker, IEP PMID:9802632
- IL6 (interleukin 6): implicated via orthology, IEA based on Il6 (Rno)
- PTGER4 (prostaglandin E receptor 4): implicated via orthology, IEA based on Ptger4 (Rno)
- MUC17 (mucin 17, cell surface associated): implicated via orthology, IEA based on Muc17 (Rno)
- TFF1 (trefoil factor 1): marker via orthology, IEA based on Tff1 (Rno)
- CHRFAM7A (CHRNA7 (exons 5-10) and FAM7A (exons A-E) fusion): implicated via orthology, IEA based on Chrna7 (Rno)
- SI (sucrase-isomaltase): marker via orthology, IEA based on Si (Rno)
- HAVCR1 (hepatitis A virus cellular receptor 1): marker via orthology, IEA based on Havcr1 (Rno)
- TLR3 (toll like receptor 3): marker via orthology, IEA based on Tlr3 (Rno)
- JAK2 (Janus kinase 2): marker via orthology, IEA based on Jak2 (Rno)
- PDGFRB (platelet derived growth factor receptor beta): marker via orthology, IEA based on Pdgfrb (Rno)
- MUC2 (mucin 2, oligomeric mucus/gel-forming): implicated via orthology, IEA based on Muc2 (Rno)
- SLC6A14 (solute carrier family 6 member 14): marker via orthology, IEA based on Slc6a14 (Rno)
- ITGA4 (integrin subunit alpha 4): marker via orthology, IEA based on Itga4 (Rno)
- CHRNA7 (cholinergic receptor nicotinic alpha 7 subunit): implicated via orthology, IEA based on Chrna7 (Rno)
- RETN (resistin): implicated via orthology, IEA based on Retn (Rno)
- TNF (tumor necrosis factor): implicated via orthology, IEA based on Tnf (Rno)
- AGER (advanced glycosylation end-product specific receptor): marker via orthology, IEA based on Ager (Rno)
- HPR (haptoglobin-related protein): marker via orthology, IEA based on Hp (Rno)
- IL10 (interleukin 10): marker via orthology, IEA based on Il10 (Rno)
- UCN2 (urocortin 2): marker via orthology, IEA based on Ucn2 (Rno)
- NOS3 (nitric oxide synthase 3): marker via orthology, IEA based on Nos3 (Rno)
- FOXP3 (forkhead box P3): implicated via orthology, IEA based on Foxp3 (Rno)
- MSH2 (mutS homolog 2): marker via orthology, IEA based on Msh2 (Rno)
- BMP6 (bone morphogenetic protein 6): marker via orthology, IEA based on Bmp6 (Rno)
- MIF (macrophage migration inhibitory factor): implicated via orthology, IEA based on Mif (Rno)
- NTRK2 (neurotrophic receptor tyrosine kinase 2): marker via orthology, IEA based on Ntrk2 (Rno)
- HP (haptoglobin): marker via orthology, IEA based on Hp (Rno)
- ICAM1 (intercellular adhesion molecule 1): marker via orthology, IEA based on Icam1 (Rno)
- RELA (RELA proto-oncogene, NF-kB subunit): marker via orthology, IEA based on Rela (Rno)
- MMP2 (matrix metallopeptidase 2): marker via orthology, IEA based on Mmp2 (Rno)
- ARRB1 (arrestin beta 1): marker via orthology, IEA based on Arrb1 (Rno)
- MAPK1 (mitogen-activated protein kinase 1): marker via orthology, IEA based on Mapk1 (Rno)
- APLN (apelin): marker via orthology, IEA based on Apln (Rno)
- ADAM17 (ADAM metallopeptidase domain 17): marker via orthology, IEA based on Adam17 (Rno)
- PDGFRA (platelet derived growth factor receptor alpha): marker via orthology, IEA based on Pdgfra (Rno)
- UCN (urocortin): marker via orthology, IEA based on Ucn (Rno)
- NFE2L2 (NFE2 like bZIP transcription factor 2): marker via orthology, IEA based on Nfe2l2 (Rno)
- MMP9 (matrix metallopeptidase 9): marker via orthology, IEA based on Mmp9 (Rno)
- TAC1 (tachykinin precursor 1): marker via orthology, IEA based on Tac1 (Rno)
- MIR155 (microRNA 155): implicated via orthology, IEA based on Mir155 (Rno)
- TNFRSF1A (TNF receptor superfamily member 1A): implicated via orthology, IEA based on Tnfrsf1a (Rno)
- FGF7 (fibroblast growth factor 7): implicated, IDA PMID:10219846
- KCNMA1 (potassium calcium-activated channel subfamily M alpha 1): marker via orthology, IEA based on Kcnma1 (Rno)
- GATA3 (GATA binding protein 3): marker via orthology, IEA based on Gata3 (Rno)
- MAPK3 (mitogen-activated protein kinase 3): implicated via orthology, IEA based on Mapk3 (Rno)
- IL33 (interleukin 33): marker, IEP PMID:28423665
- CXCL8 (C-X-C motif chemokine ligand 8): implicated, IMP PMID:29655167
- CA1 (carbonic anhydrase 1): marker via orthology, IEA based on Ca1 (Rno)
- SOCS3 (suppressor of cytokine signaling 3): marker via orthology, IEA based on Socs3 (Rno)
- TRPV1 (transient receptor potential cation channel subfamily V member 1): marker via orthology, IEA based on Trpv1 (Rno)
- ADIPOQ (adiponectin, C1Q and collagen domain containing): marker via orthology, IEA based on Adipoq (Rno)

Further genes annotated to more specific terms (54):
- THBD (thrombomodulin)
- GC (GC vitamin D binding protein)
- PON1 (paraoxonase 1)
- MIR31 (microRNA 31)
- RHOC (ras homolog family member C)
- CCR3 (C-C motif chemokine receptor 3)
- RHOA (ras homolog family member A)
- ALPI (alkaline phosphatase, intestinal)
- GPX1 (glutathione peroxidase 1)
- SERPINE1 (serpin family E member 1)
- SLC11A1 (solute carrier family 11 member 1)
- CXCR4 (C-X-C motif chemokine receptor 4)
- FASLG (Fas ligand)
- ACSM3 (acyl-CoA synthetase medium chain family member 3)
- RHOB (ras homolog family member B)
- FCGR2A (Fc gamma receptor IIa)
- GSTM1 (glutathione S-transferase mu 1)
- COL1A1 (collagen type I alpha 1 chain)
- IGF1R (insulin like growth factor 1 receptor)
- HTRA1 (HtrA serine peptidase 1)
- TNFAIP3 (TNF alpha induced protein 3)
- CCL20 (C-C motif chemokine ligand 20)
- VEGFA (vascular endothelial growth factor A)
- VIPR1 (vasoactive intestinal peptide receptor 1)
- CCL7 (C-C motif chemokine ligand 7)
- VIP (vasoactive intestinal peptide)
- PON3 (paraoxonase 3)
- F2 (coagulation factor II, thrombin)
- HNMT (histamine N-methyltransferase)
- STAT3 (signal transducer and activator of transcription 3)
- CYP24A1 (cytochrome P450 family 24 subfamily A member 1)
- COL18A1 (collagen type XVIII alpha 1 chain)
- HSPA4 (heat shock protein family A (Hsp70) member 4)
- BRINP3 (BMP/retinoic acid inducible neural specific 3)
- GSTT1 (glutathione S-transferase theta 1)
- SERPINA1 (serpin family A member 1)
- MMP1 (matrix metallopeptidase 1)
- CXCR3 (C-X-C motif chemokine receptor 3)
- IL17F (interleukin 17F)
- ALOX12 (arachidonate 12-lipoxygenase, 12S type)
- PTGS1 (prostaglandin-endoperoxide synthase 1)
- IGF2 (insulin like growth factor 2)
- MTRR (5-methyltetrahydrofolate-homocysteine methyltransferase reductase)
- ADRB2 (adrenoceptor beta 2)
- ABCB1 (ATP binding cassette subfamily B member 1)
- COL6A3 (collagen type VI alpha 3 chain)
- CDKN1A (cyclin dependent kinase inhibitor 1A)
- BTNL2 (butyrophilin like 2)
- IL23R (interleukin 23 receptor)
- DUOX2 (dual oxidase 2)
- GPX2 (glutathione peroxidase 2)
- EPHB2 (EPH receptor B2)
- NPSR1 (neuropeptide S receptor 1)
- HLA-DQB1 (major histocompatibility complex, class II, DQ beta 1)
